Set: GOBP_RRNA_CATABOLIC_PROCESS
Species: Mus musculus
Database: MSigDB 2026.2.Mm, GO biological process
Description: rRNA catabolic process
Exact source: GO:0016075

Members (19):
Ddx49, Dis3, Dis3l, Ern2, Exosc4, Exosc5, Exosc6, Exosc7, Exosc8, Exosc9, Riok3, Rnf10, Slfn1, Slfn14, Slfn2, Slfn8, Slfn9, Trir, Xrn1
